Organism: Macaca mulatta
Source: Gene Ontology annotations
Aspect: biological process
Evidence codes: IEA electronic annotation

Genes annotated directly (1):
- ALOX5 (arachidonate 5-lipoxygenase): involved in, IEA

Further genes annotated to more specific terms (9):
- DSG2 (desmoglein 2)
- EXTL3 (exostosin like glycosyltransferase 3)
- GRN (granulin precursor)
- IL17A (interleukin 17A)
- IL33 (interleukin 33)
- LOC716890 (regenerating islet-derived protein 3-alpha)
- MDK (midkine)
- PTPN6 (protein tyrosine phosphatase non-receptor type 6)
- STAT3 (signal transducer and activator of transcription 3)

GO term: regulation of inflammatory response to wounding
Any process that modulates the frequency, rate or extent of the inflammatory response to wounding.
Identifier: GO:0106014
Parent terms: is a regulation of inflammatory response; is a regulation of response to wounding
Regulates: regulates inflammatory response to wounding
Child terms with annotated genes: negative regulation of inflammatory response to wounding (8); positive regulation of inflammatory response to wounding (2)
